Disease: spinocerebellar ataxia, autosomal recessive 29
Species: Homo sapiens
Database: GenCC gene-disease validity submissions
Identifier: MONDO:0030312

Genes (1):
- VPS41 (VPS41 subunit of HOPS complex): moderate (autosomal recessive, Ambry Genetics); limited (unknown, Labcorp Genetics (formerly Invitae)) PMID:32808683; strong (autosomal recessive, PanelApp Australia) PMID:32808683 PMID:33764426
